Disease: leukemia
Species: Mus musculus
Database: Alliance of Genome Resources disease annotations
Description: A cancer that affects the blood or bone marrow characterized by an abnormal proliferation of blood cells.
Identifier: DOID:1240
Synonyms: leucocythaemia; leucocythaemias; leucocythemia; leucocythemias; leukemias
Parent terms: is a hematologic cancer; is a Neoplasms by Histologic Type
Child terms with annotated genes: chronic leukemia (6); lymphoid leukemia (205); childhood leukemia (4); myeloid leukemia (225); polycythemia vera (11)
Evidence codes: IEA electronic annotation

Associated genes (60):
- Abo (ABO, alpha 1-3-N-acetylgalactosaminyltransferase and alpha 1-3-galactosyltransferase): implicated via orthology, IEA based on ABO (Hsa)
- Ace (angiotensin I converting enzyme): implicated via orthology, IEA based on ACE (Hsa)
- Acsl6 (acyl-CoA synthetase long-chain family member 6): implicated via orthology, IEA based on ACSL6 (Hsa)
- Akr1c12 (aldo-keto reductase family 1, member C12): implicated via orthology, IEA based on AKR1C3 (Hsa)
- Akr1c13 (aldo-keto reductase family 1, member C13): implicated via orthology, IEA based on AKR1C3 (Hsa)
- Akr1c14 (aldo-keto reductase family 1, member C14): implicated via orthology, IEA based on AKR1C3 (Hsa)
- Akr1c18 (aldo-keto reductase family 1, member C18): implicated via orthology, IEA based on AKR1C3 (Hsa)
- Akr1c19 (aldo-keto reductase family 1, member C19): implicated via orthology, IEA based on AKR1C3 (Hsa)
- Akr1c20 (aldo-keto reductase family 1, member C20): implicated via orthology, IEA based on AKR1C3 (Hsa)
- Akr1c21 (aldo-keto reductase family 1, member C21): implicated via orthology, IEA based on AKR1C3 (Hsa)
- Akr1c6 (aldo-keto reductase family 1, member C6): implicated via orthology, IEA based on AKR1C3 (Hsa)
- Akr1cl (aldo-keto reductase family 1, member C-like): implicated via orthology, IEA based on AKR1C3 (Hsa)
- Alb (albumin): marker via orthology, IEA based on ALB (Hsa)
- Ash1l (ASH1 like histone lysine methyltransferase): implicated via orthology, IEA based on lin-59 (Cel)
- Atm (ataxia telangiectasia mutated): implicated via orthology, IEA based on Atm (Rno)
- Bcr (BCR activator of RhoGEF and GTPase): implicated via orthology, IEA based on BCR (Hsa)
- Cd28 (CD28 antigen): marker via orthology, IEA based on CD28 (Hsa)
- Cdkn2a (cyclin dependent kinase inhibitor 2A): implicated via orthology, IEA based on CDKN2A (Hsa)
- Cdkn2b (cyclin dependent kinase inhibitor 2B): implicated via orthology, IEA based on CDKN2A (Hsa)
- Daxx (Fas death domain-associated protein): marker via orthology, IEA based on DAXX (Hsa)
- Dot1l (DOT1 like histone lysine methyltransferase): implicated via orthology, IEA based on DOT1 (Sce)
- Etv6 (ets variant 6): implicated via orthology, IEA based on ETV6 (Hsa)
- Fadd (Fas associated via death domain): implicated via orthology, IEA based on FADD (Hsa)
- Fgfr1 (fibroblast growth factor receptor 1): implicated via orthology, IEA based on FGFR1 (Hsa)
- Gfi1 (growth factor independent 1 transcription repressor): marker via orthology, IEA based on GFI1 (Hsa)
- Gpx1 (glutathione peroxidase 1): implicated via orthology, IEA based on GPX1 (Hsa)
- Gstt1 (glutathione S-transferase, theta 1): implicated via orthology, IEA based on GSTT1 (Hsa)
- Hoxa4 (homeobox A4): implicated via orthology, IEA based on Dfd (Dme)
- Hoxa6 (homeobox A6): implicated via orthology, IEA based on abd-A (Dme)
- Hoxb4 (homeobox B4): implicated via orthology, IEA based on Dfd (Dme)
- Hoxc4 (homeobox C4): implicated via orthology, IEA based on Dfd (Dme)
- Hoxd4 (homeobox D4): implicated via orthology, IEA based on Dfd (Dme)
- Hras (Hras proto-oncogene, GTPase): implicated via orthology, IEA based on Ras85D (Dme)
- Irf4 (interferon regulatory factor 4): marker via orthology, IEA based on IRF4 (Hsa)
- Jak2 (Janus kinase 2): implicated via orthology, IEA based on JAK2 (Hsa)
- Kras (Kras proto-oncogene, GTPase): implicated via orthology, IEA based on Ras85D (Dme)
- Llgl1 (LLGL1 scribble cell polarity complex component): implicated via orthology, IEA based on l(2)gl (Dme)
- Llgl2 (LLGL2 scribble cell polarity complex component): implicated via orthology, IEA based on l(2)gl (Dme)
- Meis1 (Meis homeobox 1): implicated via orthology, IEA based on CUP9 (Sce), unc-62 (Cel)
- Meis2 (Meis homeobox 2): implicated via orthology, IEA based on CUP9 (Sce), unc-62 (Cel)
- Meis3 (Meis homeobox 3): implicated via orthology, IEA based on CUP9 (Sce), unc-62 (Cel)
- Nat1 (N-acetyl transferase 1): implicated via orthology, IEA based on NAT2 (Hsa)
- Nat2 (N-acetyltransferase 2 (arylamine N-acetyltransferase)): implicated via orthology, IEA based on NAT2 (Hsa)
- Nat3 (N-acetyltransferase 3): implicated via orthology, IEA based on NAT2 (Hsa)
- Nqo1 (NAD(P)H dehydrogenase, quinone 1): implicated via orthology, IEA based on NQO1 (Hsa)
- Nras (Nras proto-oncogene, GTPase): implicated via orthology, IEA based on Nras (Rno), Ras85D (Dme)
- Pdgfra (platelet derived growth factor receptor, alpha polypeptide): implicated via orthology, IEA based on PDGFRA (Hsa)
- Ptpn11 (protein tyrosine phosphatase, non-receptor type 11): implicated via orthology, IEA based on csw (Dme)
- Ptpn6 (protein tyrosine phosphatase, non-receptor type 6): implicated via orthology, IEA based on csw (Dme)
- Scrib (scribbled planar cell polarity): implicated via orthology, IEA based on scrib (Dme)
- Stat5b (signal transducer and activator of transcription 5B): implicated via orthology, IEA based on STAT5B (Hsa)
- Tfpi (tissue factor pathway inhibitor): marker via orthology, IEA based on TFPI (Hsa)
- Trp53 (transformation related protein 53): marker via orthology, IEA based on TP53 (Hsa)
- Tuba1a (tubulin, alpha 1A): implicated via orthology, IEA based on TUB3 (Sce)
- Tuba1b (tubulin, alpha 1B): implicated via orthology, IEA based on TUB3 (Sce)
- Tuba1c (tubulin, alpha 1C): implicated via orthology, IEA based on TUB3 (Sce)
- Tuba3a (tubulin, alpha 3A): implicated via orthology, IEA based on TUB3 (Sce)
- Tuba3b (tubulin, alpha 3B): implicated via orthology, IEA based on TUB3 (Sce)
- Tuba4a (tubulin, alpha 4A): implicated via orthology, IEA based on TUB3 (Sce)
- Tubal3 (tubulin, alpha-like 3): implicated via orthology, IEA based on TUB3 (Sce)

Further genes annotated to more specific terms (290):
Abcb1a, Abcb1b, Abcc2, Abcc3, Abcg2, Abcg3, Abl1, Agt, Aicda, Ak3, Akap12, Akt1, Anapc2, Apoe, Arhgap26, Arid4a, Asxl1, Bax, Bcl11a, Bcl2, Bcl2l1, Bcl2l10, Bmi1, Brd2, Brd7,
Btg1, Btk, Calr, Caml, Card11, Casp6, Cast, Cbfb, Cbl, Cbx7, Ccdc50, Ccl12, Ccl2, Ccna1, Ccnd1, Ccr2, Cd163, Cd274, Cd36, Cd40, Cd40lg, Cd46, Cd68, Cd79b, Cd80,
Cd86, Cdh1, Cdkn1b, Cebpa, Cfb, Cfhr1, Cflar, Chi3l1, Chic2, Chordc1, Cntn2, Crebbp, Crkl, Csf2, Csf3, Csf3r, Cspg4, Ctcf, Ctla4, Cxcr4, Cyba, Cyp1a1, Cyp2b10, Cyp2b13, Cyp2b19,
Cyp2b23, Cyp2b9, Cyp2d10, Cyp2d11, Cyp2d12, Cyp2d22, Cyp2d26, Cyp2d34, Cyp2d40, Cyp2d9, Cyp3a11, Cyp3a13, Cyp3a16, Cyp3a25, Cyp3a41a, Cyp3a41b, Cyp3a44, Cyp3a59, Dbp, Dhfr, Dkc1, Dlec1, Dnmt1, Dnmt3a, Dnmt3b,
Dntt, Dpyd, E2f1, Elane, Eng, Ephx1, Epor, Erbb3, Ercc1, Ercc2, Erg, Ezh2, F13a1, F3, Fanca, Fancc, Fas, Fasl, Fcgr2b, Fcgr3, Fcgr4, Fermt2, Fermt3, Fga, Fgfr3,
Flt3, Foxp3, Gab2, Gata1, Gata2, Gfi1b, Gh, Gmps, Gnas, Gnb1, Gpi1, Gsr, Gstm1, Gstm2, Gstm3, Gstm6, Gstp1, Gstp2, Gstp3, H1f2, H2-Aa, H2-Ab1, Hdac1, Hdac2, Hdac4,
Hes1, Hfe, Hk1, Hlf, Hmga1, Hmga2, Hmox1, Hoxa9, Icam1, Idh1, Idh2, Ier2, Ifng, Igfbp3, Ikzf1, Il10, Il1a, Il1b, Il1rn, Il5, Il6, Irf8, Itgav, Itgb3, Itpa,
Jak1, Jak3, Kat6a, Kdm2b, Kdm3b, Kdm6a, Kit, Klf1, Kmt2a, Kmt2e, Lmo2, Lpp, Lyl1, Mdm2, Mefv, Mir150, Mir155, Mirc30, Mllt10, Mn1, Mpl, Mrtfa, Ms4a1, Mthfr, Mtr,
Mtrr, Myb, Mybl2, Myc, Nbn, Ncam1, Ncoa2, Ncstn, Nf1, Nos3, Notch1, Notch3, Npm1, Nsd1, Nsd3, Nup214, Nup98, Pax5, Pecam1, Phf6, Picalm, Plat, Plcb1, Pml, Pon1,
Pramel13, Prpf8, Pten, Ptpn22, Rara, Ror1, Rpl10, Rpl10l, Rpl11, Rpl5, Rps15, Runx1, Sall4, Samhd1, Senp7, Sf3b1, Sh2b3, Sh3gl1, Sipa1, Smad4, Snca, Sncb, Snrpe, Socs1, Sod2,
Spi1, Srsf1, Srsf2, Srsf4, Stat3, Stat5a, Tal1, Tal2, Tcl1, Tcn2, Tef, Tert, Tes, Tesl1, Tet2, Tfpi2, Tfr2, Tgfb1, Thbd, Tlx1, Tm9sf2, Tnf, Tnfrsf10b, Tnfsf13, Tnfsf9,
Top2a, Top2b, Tpmt, Tsr1, Ttc12, Tyms, Ugt1a1, Usp15, Vegfa, Xrcc1, Zbtb16, Zeb2, Zfp91, Zrsr2, Zrsr2-ps1
